# protein-N(PI)-phosphohistidine-N-acetylglucosamine phosphotransferase system transporter activity

Organism: Escherichia coli K-12
Source: Gene Ontology annotations
Aspect: molecular function
Evidence codes: IEA electronic annotation

Catalysis of the PEP-dependent, phosphoryl transfer-driven transport of substances across a membrane by the reaction: N(pros)-phospho-L-histidyl-[protein] + N-acetyl-D-glucosamine(out) = L-histidyl-[protein] + N-acetyl-D-glucosamine 6-phosphate(in). This differs from primary and secondary active transport in that the solute is modified during transport.

Genes annotated directly (1):
- nagE (N-acetylglucosamine-specific PTS enzyme IIABC component): enables, IEA

Identifier: GO:0022880
Synonyms: N-acetylglucosamine PTS transporter activity
Parent terms: is a protein-N(PI)-phosphohistidine-carbohydrate phosphotransferase activity; is a N-acetylglucosamine transmembrane transporter activity
